# nucleoside biosynthetic process

Organism: Homo sapiens
Source: Harmonizome dataset GO Biological Process Annotations 2015
Set type: biological process

The chemical reactions and pathways resulting in the formation of any one of a family of organic molecules consisting of a purine or pyrimidine base covalently bonded to a sugar ribose (a ribonucleoside) or deoxyribose (a deoxyribonucleoside). (Gene Ontology, GO_0009163)

Genes (110):
- TCIRG1 (T cell immune regulator 1, ATPase H+ transporting V0 subunit a3)
- IMPDH1 (inosine monophosphate dehydrogenase 1)
- NME9 (NME/NM23 family member 9)
- DCAKD (dephospho-CoA kinase domain containing)
- MAT2B (methionine adenosyltransferase 2 non-catalytic beta subunit)
- ATP5MGL (ATP synthase membrane subunit g like)
- NT5E (5'-nucleotidase ecto)
- SLC26A2 (solute carrier family 26 member 2)
- ADA (adenosine deaminase)
- ATP5PF (ATP synthase peripheral stalk subunit F6)
- ATP5MC3 (ATP synthase membrane subunit c locus 3)
- ATP5MC1 (ATP synthase membrane subunit c locus 1)
- LDHC (lactate dehydrogenase C)
- ADSS1 (adenylosuccinate synthase 1)
- NME6 (NME/NM23 nucleoside diphosphate kinase 6)
- AK1 (adenylate kinase 1)
- UCKL1 (uridine-cytidine kinase 1 like 1)
- ADSS2 (adenylosuccinate synthase 2)
- DMAC2L (distal membrane arm assembly component 2 like)
- ATP6V0A4 (ATPase H+ transporting V0 subunit a4)
- NME1 (NME/NM23 nucleoside diphosphate kinase 1)
- PPCS (phosphopantothenoylcysteine synthetase)
- VPS9D1 (VPS9 domain containing 1)
- IMPDH2 (inosine monophosphate dehydrogenase 2)
- CTPS1 (CTP synthase 1)
- DHODH (dihydroorotate dehydrogenase (quinone))
- DCK (deoxycytidine kinase)
- PRTFDC1 (phosphoribosyl transferase domain containing 1)
- UPP1 (uridine phosphorylase 1)
- HPRT1 (hypoxanthine phosphoribosyltransferase 1)
- ACOT7 (acyl-CoA thioesterase 7)
- TK1 (thymidine kinase 1)
- UPP2 (uridine phosphorylase 2)
- PANK2 (pantothenate kinase 2)
- ATP5MF (ATP synthase membrane subunit f)
- NME5 (NME/NM23 family member 5)
- MAT2A (methionine adenosyltransferase 2A)
- MTAP (methylthioadenosine phosphorylase)
- ATP5PB (ATP synthase peripheral stalk-membrane subunit b)
- NME4 (NME/NM23 nucleoside diphosphate kinase 4)
- DUT (deoxyuridine triphosphatase)
- PANK4 (pantothenate kinase 4 (inactive))
- TYMS (thymidylate synthetase)
- DPYD (dihydropyrimidine dehydrogenase)
- ATP5F1C (ATP synthase F1 subunit gamma)
- ACACB (acetyl-CoA carboxylase beta)
- PAPSS2 (3'-phosphoadenosine 5'-phosphosulfate synthase 2)
- APRT (adenine phosphoribosyltransferase)
- ATP5F1A (ATP synthase F1 subunit alpha)
- DHFR2 (dihydrofolate reductase 2)
- TYMP (thymidine phosphorylase)
- NME7 (NME/NM23 family member 7)
- GMPS (guanosine monophosphate synthase)
- MAT1A (methionine adenosyltransferase 1A)
- SLC25A13 (solute carrier family 25 member 13)
- QTRT1 (queuine tRNA-ribosyltransferase catalytic subunit 1)
- ATP6V0A1 (ATPase H+ transporting V0 subunit a1)
- PKLR (pyruvate kinase L/R)
- SURF1 (SURF1 cytochrome c oxidase assembly factor)
- TGFB1 (transforming growth factor beta 1)
- CDA (cytidine deaminase)
- STOML2 (stomatin like 2)
- GUK1 (guanylate kinase 1)
- AK2 (adenylate kinase 2)
- UPRT (uracil phosphoribosyltransferase homolog)
- ATP5ME (ATP synthase membrane subunit e)
- NME3 (NME/NM23 nucleoside diphosphate kinase 3)
- ATP5F1B (ATP synthase F1 subunit beta)
- ADSL (adenylosuccinate lyase)
- PANK1 (pantothenate kinase 1)
- PANK3 (pantothenate kinase 3)
- SLC26A1 (solute carrier family 26 member 1)
- ATP5F1D (ATP synthase F1 subunit delta)
- CMPK1 (cytidine/uridine monophosphate kinase 1)
- ATP5F1E (ATP synthase F1 subunit epsilon)
- ATP6V0A2 (ATPase H+ transporting V0 subunit a2)
- NIPSNAP2 (nipsnap homolog 2)
- ADK (adenosine kinase)
- ATP5PO (ATP synthase peripheral stalk subunit OSCP)
- TK2 (thymidine kinase 2)
- ATP5PD (ATP synthase peripheral stalk subunit d)
- QTRT2 (queuine tRNA-ribosyltransferase accessory subunit 2)
- AMD1 (adenosylmethionine decarboxylase 1)
- UCK1 (uridine-cytidine kinase 1)
- AK9 (adenylate kinase 9)
- ATP5MG (ATP synthase membrane subunit g)
- ACACA (acetyl-CoA carboxylase alpha)
- ADA2 (adenosine deaminase 2)
- SLC35B3 (solute carrier family 35 member B3)
- UMPS (uridine monophosphate synthetase)
- RP2 (RP2 activator of ARL3 GTPase)
- PAPSS1 (3'-phosphoadenosine 5'-phosphosulfate synthase 1)
- NME8 (NME/NM23 family member 8)
- PRPS2 (phosphoribosyl pyrophosphate synthetase 2)
- ALDOA (aldolase, fructose-bisphosphate A)
- SLC35B2 (solute carrier family 35 member B2)
- ATP5MC2 (ATP synthase membrane subunit c locus 2)
- AK5 (adenylate kinase 5)
- PPCDC (phosphopantothenoylcysteine decarboxylase)
- MT-ATP8 (mitochondrially encoded ATP synthase 8)
- PRKAG2 (protein kinase AMP-activated non-catalytic subunit gamma 2)
- MT-ATP6 (mitochondrially encoded ATP synthase 6)
- CTPS2 (CTP synthase 2)
- UCK2 (uridine-cytidine kinase 2)
- MAPDA (N6-Methyl-AMP deaminase)
- CAD (carbamoyl-phosphate synthetase 2, aspartate transcarbamylase, and dihydroorotase)
- COASY (Coenzyme A synthase)
- DCTD (dCMP deaminase)
- CHCHD10 (coiled-coil-helix-coiled-coil-helix domain containing 10)
- AK3 (adenylate kinase 3)

Link: http://amigo.geneontology.org/amigo/term/GO:0009163
